Structure: SIAVL
Species: Caenorhabditis elegans
Database: Alliance of Genome Resources curated wild-type expression
Description: Receives a few synapses in the ring, has a posteriorly directed process that runs sublaterally
Identifier: WBbt:0004985
Parent terms: is a SIA; is a head neuron; is a embryonic cell; part of ventral ganglion (ant)

Genes expressed here (59):
- ceh-44 (Homeobox protein cut-like ceh-44): (L4 larva Ce, expression assay) PMID:32814896
- unc-93 (Putative potassium channel regulatory protein unc-93): (Nematoda Life Stage, in situ reporter) PMID:14534247
- ceh-17 (Homeobox protein ceh-17): (Nematoda Life Stage, immunohistochemistry) PMID:10887091; (L4 larva Ce, in situ reporter) PMID:32814896
- glr-4 (GLutamate Receptor family (AMPA)): (Nematoda Life Stage, in situ reporter) PMID:33378642
- ceh-48 (One cut domain family member): (L4 larva Ce, in situ reporter) PMID:32814896
- cho-1 (High-affinity choline transporter 1): (Nematoda Life Stage, in situ reporter) PMID:26705699; (Nematoda Life Stage, in situ reporter) PMID:33378642
- ceh-18 (Homeobox protein ceh-18;POU domain protein): (L4 larva Ce, in situ reporter) PMID:32814896
- efn-2 (Ephrin RBD domain-containing protein): (Nematoda Life Stage, in situ reporter) PMID:23979582
- lim-4 (LIM/homeobox protein lim-4): (L4 larva Ce, in situ reporter) PMID:32814896; (Nematoda Life Stage, in situ reporter) PMID:10421632
- acr-15 (Acetylcholine receptor subunit alpha-type acr-15): (Nematoda Life Stage, in situ reporter) PMID:17081982
- ace-3 (Carboxylic ester hydrolase): (Nematoda Life Stage, in situ reporter) PMID:26705699
- ceh-30 (Homeobox protein ceh-30): (L4 larva Ce, in situ reporter) PMID:32814896
- ocr-2 (Ion transport domain-containing protein): (Nematoda Life Stage, in situ reporter) PMID:33378642
- dop-3 (Dopamine receptor 3): (Nematoda Life Stage, in situ reporter) PMID:19609300
- ceh-88 (Homeobox domain-containing protein): (L4 larva Ce, in situ reporter) PMID:32814896
- dop-2 (Dopamine receptor 2): (Nematoda Life Stage, in situ reporter) PMID:33378642; (Nematoda Life Stage, in situ reporter) PMID:19609300; 1 more
- unc-103 (Cyclic nucleotide-binding domain-containing protein;Potassium voltage-gated channel unc-103): (Nematoda Life Stage, in situ reporter) PMID:16399684
- gab-1 (Gamma-aminobutyric acid receptor subunit beta): (Nematoda Life Stage, in situ reporter) PMID:27740909
- zag-1 (Zinc finger E-box-binding homeobox protein zag-1): (Nematoda Life Stage, in situ reporter) PMID:30291162; (L4 larva Ce, in situ reporter) PMID:32814896
- sax-3 (Protein sax-3): (Nematoda Life Stage, in situ reporter) PMID:33378642; (Nematoda Life Stage, in situ reporter) PMID:9458046
- ace-4 (Carboxylic ester hydrolase): (Nematoda Life Stage, in situ reporter) PMID:26705699
- lgc-58 (Ligand-Gated ion Channel): (Nematoda Life Stage, in situ reporter)
- octr-1 (G-protein coupled receptors family 1 profile domain-containing protein): (Nematoda Life Stage, in situ reporter) PMID:30988167
- ceh-74 (Homeobox domain-containing protein): (L4 larva Ce, in situ reporter) PMID:32814896
- unc-7 (Innexin;Innexin unc-7): (Nematoda Life Stage, in situ reporter) PMID:19621339
- ceh-41 (Homeobox domain-containing protein): (L4 larva Ce, in situ reporter) PMID:32814896
- ndc-80 (Kinetochore protein ndc-80): (Nematoda Life Stage, expression assay) PMID:38656792
- ceh-89 (Homeodomain-only protein): (L4 larva Ce, expression assay) PMID:32814896
- sro-1 (G-protein coupled receptors family 1 profile domain-containing protein): (Nematoda Life Stage, in situ reporter) PMID:7585938; (Nematoda Life Stage, in situ reporter) PMID:33378642
- ceh-58 (Homeobox domain-containing protein): (L4 larva Ce, expression assay) PMID:32814896
- ser-2 (G-protein coupled receptors family 1 profile domain-containing protein;Tyramine receptor Ser-2): (Nematoda Life Stage, in situ reporter) PMID:33378642; (Nematoda Life Stage, in situ reporter) PMID:14568548
- ceh-21 (Homeobox protein ceh-21): (L4 larva Ce, in situ reporter) PMID:32814896
- zfh-2 (Zinc Finger and Homeobox;Zinc finger homeobox protein 4;Zinc finger protein): (L4 larva Ce, expression assay) PMID:32814896
- rig-6 (Contactin rig-6): (Nematoda Life Stage, in situ reporter) PMID:19341471
- grk-2 (G protein-coupled receptor kinase 2): (Nematoda Life Stage, in situ reporter) PMID:28968387
- ceh-38 (Homeobox protein ceh-38;One cut domain family member): (L4 larva Ce, in situ reporter) PMID:32814896
- lin-41 (Protein lin-41): (Nematoda Life Stage, expression assay) PMID:35622497
- unc-42 (Homeobox protein unc-42): (Nematoda Life Stage, expression assay) PMID:34165428
- lgc-56 (Ligand-Gated ion Channel;Ligand-gated ion channel 50): (Nematoda Life Stage, in situ reporter) PMID:33378642
- syg-1 (Ig-like domain-containing protein;Synaptogenesis protein syg-1): (Nematoda Life Stage, in situ reporter) PMID:19341471
- cog-1 (Homeobox domain-containing protein): (Nematoda Life Stage, in situ reporter) PMID:12482710
- ceh-39 (Homeobox protein ceh-39): (L4 larva Ce, in situ reporter) PMID:32814896
- sup-9 (Two pore potassium channel protein sup-9): (Nematoda Life Stage, in situ reporter) PMID:14534247
- knl-1 (Outer kinetochore KNL1 complex subunit knl-1): (Nematoda Life Stage, expression assay) PMID:38656792
- ser-6 (G-protein coupled receptors family 1 profile domain-containing protein): (Nematoda Life Stage, in situ reporter) PMID:30988167; (Nematoda Life Stage, in situ reporter) PMID:24446241
- pdf-1 (Pigment dispersing factor homolog pdf-1): (Nematoda Life Stage, in situ reporter) PMID:23143519; (Nematoda Life Stage, in situ reporter) PMID:33378642
- ceh-82 (Homeobox domain-containing protein): (L4 larva Ce, in situ reporter) PMID:32814896
- odr-2 (Homolog of Odr-2 (Two);Protein quiver;Protein sleepless): (Nematoda Life Stage, in situ reporter) PMID:11139503
- ser-3 (G-protein coupled receptors family 1 profile domain-containing protein): (Nematoda Life Stage, in situ reporter) PMID:30988167; (Nematoda Life Stage, in situ reporter) PMID:17021164
- kal-1 (WAP-type 'four-disulfide core): (Nematoda Life Stage, in situ reporter) PMID:32273286
- ceh-100 (Homeobox domain-containing protein): (L4 larva Ce, expression assay) PMID:32814896
- gnrr-6 (G-protein coupled receptors family 1 profile domain-containing protein): (Nematoda Life Stage, in situ reporter) PMID:32555288
- unc-47 (Vesicular GABA transporter): (Nematoda Life Stage, in situ reporter) PMID:27740909
- vab-8 (Kinesin-like protein vab-8): (Nematoda Life Stage, immunohistochemistry) PMID:9581759
- unc-9 (Innexin;Innexin unc-9): (Nematoda Life Stage, in situ reporter) PMID:19621339
- goa-1 (Guanine nucleotide-binding protein G(o) subunit alpha): (Nematoda Life Stage, in situ reporter) PMID:7886454
- lgc-37 (Ligand-Gated ion Channel): (Nematoda Life Stage, in situ reporter) PMID:27740909
- unc-17 (Vesicular acetylcholine transporter unc-17): (Nematoda Life Stage, in situ reporter) PMID:26705699
- ceh-24 (Homeobox protein ceh-24): (fully-elongated embryo Ce, in situ reporter) PMID:28846083; (larva Ce, in situ reporter) PMID:28846083; 9 more
